Organism: Homo sapiens
Source: miEAA, NPInter mature

microRNAs (4):
hsa-miR-31-5p hsa-miR-4262 hsa-miR-1197 hsa-miR-181b-3p

microRNA set: NONHSAG015902
